Compound: ARISTOLOCHIC ACID
Species: Homo sapiens
Database: Probes & Drugs

Targets (11):
- ALDH1A1 (aldehyde dehydrogenase 1 family member A1): biochemical pActivity 4.4
- CYP3A4 (cytochrome P450 family 3 subfamily A member 4): biochemical pActivity 6.1
- FBXO3 (F-box protein 3): biochemical pActivity 4.65
- KMT2A (lysine methyltransferase 2A): biochemical pActivity 4.9
- LEF: biochemical pActivity 5.0
- MAPT (microtubule associated protein tau): biochemical pActivity 4.8
- MEN1 (menin 1): biochemical pActivity 4.9
- RORC (RAR related orphan receptor C): biochemical pActivity 5.22
- TAS2R14 (taste 2 receptor member 14): agonist; biochemical pActivity 6.31
- TAS2R31 (taste 2 receptor member 31): agonist; biochemical pActivity 6.35
- TAS2R43 (taste 2 receptor member 43): agonist; biochemical pActivity 7.1
